Organism: Caenorhabditis elegans
Source: Alliance of Genome Resources disease annotations
Evidence codes: IEA electronic annotation

Associated genes (1):
- acn-1 (Inactive angiotensin-converting enzyme-related protein): implicated via orthology, IEA based on ACE (Hsa)

Disease: hepatitis A
A viral hepatitis that results in inflammation located in liver, has material basis in Hepatitis A virus (Hepatovirus ahepa), which is transmitted by ingestion of contaminated food or water, or transmitted by direct contact with an infected person. The infection has symptom fever, has symptom fatigue, has symptom loss of appetite, has symptom nausea, has symptom vomiting, has symptom abdominal pain, has symptom clay-colored bowel movements, has symptom joint pain, and has symptom jaundice.
Identifier: DOID:12549
Synonyms: infectious hepatitis; viral hepatitis A; viral hepatitis, type A
Parent terms: is a Enterovirus Infections; is a Human Viral Hepatitis
